GO term: nuclear exosome targeting complex
Species: Bos taurus
Database: Gene Ontology annotations
Description: A protein-containing complex that functions with the RNA exosome and contributes to the degradation of abberant transcripts.
Identifier: GO:0062141
Synonyms: NEXT complex
Parent terms: is a nuclear protein-containing complex
Aspect: cellular component
Evidence codes: IBA biological aspect of ancestor; IEA electronic annotation

Genes annotated directly (3):
- MTREX (Mtr4 exosome RNA helicase): part of, IEA
- RBM7 (RNA binding motif protein 7): part of, IBA
- ZCCHC8 (zinc finger CCHC-type containing 8): part of, IEA
